C1QTNF3 (Homo sapiens): relations recorded in curated interaction databases

C1QTNF3 interacts with COL12A1 (BioGRID) [PMID 33961781]; COLGALT2 (IntAct/BioGRID) [PMID 26186194, 28514442, 33961781]; CTHRC1 (BioGRID) [PMID 33961781]; HSPA5 (BioGRID) [PMID 33961781]; HTT (IntAct) [PMID 32814053]; KLHL13 (BioGRID) [PMID 33961781]; KLHL9 (BioGRID) [PMID 33961781]; MAPK8IP2 (IntAct/BioGRID) [PMID 25814554]; PLOD2 (BioGRID) [PMID 33961781]; TRADD (IntAct/BioGRID) [PMID 30561431].